# ICD10:M819

Organism: Homo sapiens
Source: DISEASES (Jensen lab), knowledge channel; confidence from 1 to 5

Genes annotated directly (1):
- LRP5 (LDL receptor related protein 5): confidence 5, MedlinePlus
